# Ichthyosis, X-Linked

Organism: Homo sapiens
Source: Enrichr library DisGeNET
Set type: genes associated with a disease
Resource: https://www.disgenet.org

Genes (102):
- ABCB1 (ATP binding cassette subfamily B member 1)
- ABCB4 (ATP binding cassette subfamily B member 4)
- ABCC1 (ATP binding cassette subfamily C member 1 (ABCC1 blood group))
- AKT1 (AKT serine/threonine kinase 1)
- ANXA5 (annexin A5)
- ATF1 (activating transcription factor 1)
- BEST1 (bestrophin 1)
- BMP2 (bone morphogenetic protein 2)
- BRAF (B-Raf proto-oncogene, serine/threonine kinase)
- BRCA1 (BRCA1 DNA repair associated)
- BRD2 (bromodomain containing 2)
- CASP3 (caspase 3)
- CCL2 (C-C motif chemokine ligand 2)
- CCL7 (C-C motif chemokine ligand 7)
- CDKN2A (cyclin dependent kinase inhibitor 2A)
- CFLAR (CASP8 and FADD like apoptosis regulator)
- COL11A2 (collagen type XI alpha 2 chain)
- CREG1 (cellular repressor of E1A stimulated genes 1)
- CSF2 (colony stimulating factor 2)
- CX3CL1 (C-X3-C motif chemokine ligand 1)
- DMD (dystrophin)
- EGF (epidermal growth factor)
- EGFR (epidermal growth factor receptor)
- EPAS1 (endothelial PAS domain protein 1)
- EPHB4 (EPH receptor B4)
- ERBB2 (erb-b2 receptor tyrosine kinase 2)
- ERCC1 (ERCC excision repair 1, endonuclease non-catalytic subunit)
- ERCC2 (ERCC excision repair 2, TFIIH core complex helicase subunit)
- ERCC5 (ERCC excision repair 5, endonuclease)
- EWSR1 (EWS RNA binding protein 1)
- EZR (ezrin)
- FLG (filaggrin)
- FMR1 (fragile X messenger ribonucleoprotein 1)
- FN1 (fibronectin 1)
- GADD45A (growth arrest and DNA damage inducible alpha)
- GLB1 (galactosidase beta 1)
- GSTA1 (glutathione S-transferase alpha 1)
- HIF1A (hypoxia inducible factor 1 subunit alpha)
- HIF3A (hypoxia inducible factor 3 subunit alpha)
- HPGDS (hematopoietic prostaglandin D synthase)
- HPSE (heparanase)
- HSPB1 (heat shock protein family B (small) member 1)
- HSPB2 (heat shock protein family B (small) member 2)
- HSPB3 (heat shock protein family B (small) member 3)
- IGF1 (insulin like growth factor 1)
- IGF2 (insulin like growth factor 2)
- IRF8 (interferon regulatory factor 8)
- KDR (kinase insert domain receptor)
- KIT (KIT proto-oncogene, receptor tyrosine kinase)
- LGALS1 (galectin 1)
- LGR5 (leucine rich repeat containing G protein-coupled receptor 5)
- MAPK8 (mitogen-activated protein kinase 8)
- MDM2 (MDM2 proto-oncogene)
- MDM4 (MDM4 regulator of p53)
- MIB1 (MIB E3 ubiquitin protein ligase 1)
- MIR210 (microRNA 210)
- MIR215 (microRNA 215)
- MIR34B (microRNA 34b)
- MKI67 (marker of proliferation Ki-67)
- MLH1 (mutL homolog 1)
- MLRL (Myeloid leukemia-related gene (myeloid tumor suppressor))
- MMP9 (matrix metallopeptidase 9)
- MSH2 (mutS homolog 2)
- MTAP (methylthioadenosine phosphorylase)
- MUC5B (mucin 5B, oligomeric mucus/gel-forming)
- MYC (MYC proto-oncogene, bHLH transcription factor)
- NLGN4X (neuroligin 4 X-linked)
- PARP1 (poly(ADP-ribose) polymerase 1)
- PECAM1 (platelet and endothelial cell adhesion molecule 1)
- PIWIL2 (piwi like RNA-mediated gene silencing 2)
- PLAGL1 (PLAG1 like zinc finger 1)
- PRB2 (proline rich protein BstNI subfamily 2)
- PRIMA1 (proline rich membrane anchor 1)
- PSC (Cholangitis, primary sclerosing)
- PSEN1 (presenilin 1)
- PTEN (phosphatase and tensin homolog)
- PUDP (pseudouridine 5'-phosphatase)
- PYCARD (PYD and CARD domain containing)
- RAB40B (RAB40B, member RAS oncogene family)
- RARA (retinoic acid receptor alpha)
- RASSF1 (Ras association domain family member 1)
- SERPINA5 (serpin family A member 5)
- SERPINE1 (serpin family E member 1)
- SETD2 (SET domain containing 2, histone lysine methyltransferase)
- SHBG (sex hormone binding globulin)
- SPP1 (secreted phosphoprotein 1)
- STOM (stomatin)
- STS (steroid sulfatase)
- SULT1E1 (sulfotransferase family 1E member 1)
- TBC1D9 (TBC1 domain family member 9)
- TIMM8A (translocase of inner mitochondrial membrane 8A)
- TNF (tumor necrosis factor)
- TNFSF10 (TNF superfamily member 10)
- TOP2A (DNA topoisomerase II alpha)
- TP53 (tumor protein p53)
- TYMS (thymidylate synthetase)
- VCX3A (variable charge X-linked 3A)
- VCX3B (variable charge X-linked 3B)
- VEGFA (vascular endothelial growth factor A)
- VEGFC (vascular endothelial growth factor C)
- VIM (vimentin)
- WDTC1 (WD and tetratricopeptide repeats 1)
